Premature loss of primary teeth
Homo sapiens, Human Phenotype Ontology gene annotations

Loss of the primary (also known as deciduous) teeth before the usual age.

Identifier: HP:0006323
Synonyms: Early loss of baby teeth; Early loss of deciduous teeth; Early loss of primary teeth; Premature deciduous tooth loss; Premature loss of baby teeth; Premature loss of deciduous teeth
Parent terms: is a Spontaneous tooth loss; is a Abnormal primary tooth morphology

Genes with this phenotype in their diseases (22):
- ALPL (alkaline phosphatase, biomineralization associated): childhood hypophosphatasia (OMIM:241510); adult hypophosphatasia (OMIM:146300)
- C1R (complement C1r): Periodontal Ehlers-Danlos syndrome (ORPHA:75392, occasional)
- C1S (complement C1s): Periodontal Ehlers-Danlos syndrome (ORPHA:75392, occasional)
- CLCN7 (Cl-/H+ antiporter 7): Autosomal recessive malignant osteopetrosis (ORPHA:667, very frequent)
- CSTB (cystatin B): Autosomal recessive hypohidrotic ectodermal dysplasia (ORPHA:248, very frequent)
- CTSC (cathepsin C): Haim-Munk syndrome (ORPHA:2342, occasional); Papillon-Lefèvre syndrome (ORPHA:678, very frequent)
- EDAR (ectodysplasin A receptor): Autosomal recessive hypohidrotic ectodermal dysplasia (ORPHA:248, very frequent); Autosomal dominant hypohidrotic ectodermal dysplasia (ORPHA:1810, very frequent)
- EDARADD (EDAR associated via death domain): Autosomal recessive hypohidrotic ectodermal dysplasia (ORPHA:248, very frequent); Autosomal dominant hypohidrotic ectodermal dysplasia (ORPHA:1810, very frequent)
- FERMT1 (FERM domain containing kindlin 1): Kindler epidermolysis bullosa (ORPHA:2908, frequent)
- FIG4 (FIG4 phosphoinositide 5-phosphatase): Yunis-Varon syndrome (OMIM:216340); Yunis-Varon syndrome (ORPHA:3472, frequent)
- GJA1 (gap junction protein alpha 1): Oculodentodigital dysplasia (ORPHA:2710, very frequent)
- KDF1 (keratinocyte differentiation factor 1): Autosomal dominant hypohidrotic ectodermal dysplasia (ORPHA:1810, very frequent)
- LRP6 (LDL receptor related protein 6): Autosomal dominant hypohidrotic ectodermal dysplasia (ORPHA:1810, very frequent)
- OSTM1 (osteoclastogenesis associated transmembrane protein 1): Autosomal recessive malignant osteopetrosis (ORPHA:667, very frequent)
- PRKD1 (protein kinase D1): congenital heart defects and ectodermal dysplasia (OMIM:617364, 1/3)
- SNX10 (sorting nexin 10): Autosomal recessive malignant osteopetrosis (ORPHA:667, very frequent)
- TCIRG1 (T cell immune regulator 1, ATPase H+ transporting V0 subunit a3): Autosomal recessive malignant osteopetrosis (ORPHA:667, very frequent)
- TNFSF11 (TNF superfamily member 11): Autosomal recessive malignant osteopetrosis (ORPHA:667, very frequent)
- TRAF6 (TNF receptor associated factor 6): Autosomal dominant hypohidrotic ectodermal dysplasia (ORPHA:1810, very frequent)
- VAC14 (VAC14 component of PIKFYVE complex): Yunis-Varon syndrome (ORPHA:3472, frequent)
- VDR (vitamin D receptor): Hypocalcemic vitamin D-resistant rickets (ORPHA:93160, frequent)
- WNT10A (Wnt family member 10A): Schöpf-Schulz-Passarge syndrome (ORPHA:50944, frequent); Autosomal recessive hypohidrotic ectodermal dysplasia (ORPHA:248, very frequent)
